Organism: Homo sapiens
Source: Harmonizome dataset GO Biological Process Annotations
Set type: biological process
Association: gene-biological process associations from curated gene annotations
Measurement: association by literature curation

Genes (7):
- ADIPOQ (adiponectin, C1Q and collagen domain containing)
- APOA1 (apolipoprotein A1)
- IL1RN (interleukin 1 receptor antagonist)
- KLF4 (KLF transcription factor 4)
- MAP2K5 (mitogen-activated protein kinase kinase 5)
- MAPK7 (mitogen-activated protein kinase 7)
- MYADM (myeloid associated differentiation marker)

Gene list: regulation of cell-cell adhesion involved in gastrulation
Any process that modulates the frequency, rate, or extent of attachment of a cell to another cell affecting gastrulation. (Gene Ontology, GO_0070587)
Link: http://amigo.geneontology.org/amigo/term/GO:0070587
